# dol-P-Man:Man(7)GlcNAc(2)-PP-Dol alpha-1,6-mannosyltransferase activity

Organism: Sus scrofa
Source: Gene Ontology annotations
Aspect: molecular function
Evidence codes: IEA electronic annotation

Catalysis of the reaction: an alpha-D-Man-(1->2)-alpha-D-Man-(1->2)-alpha-D-Man-(1->3)-[alpha-D-Man-(1->2)-alpha-D-Man-(1->3)-alpha-D-Man-(1->6)]-beta-D-Man-(1->4)-beta-D-GlcNAc-(1->4)-alpha-D-GlcNAc-diphospho-di-trans,poly-cis-dolichol + a di-trans,poly-cis-dolichyl beta-D-mannosyl phosphate = an alpha-D-Man-(1->2)-alpha-D-Man-(1->2)-alpha-D-Man-(1->3)-[alpha-D-Man-(1->2)-alpha-D-Man-(1->3)-[alpha-D-Man-(1->6)]-alpha-D-Man-(1->6)]-beta-D-Man-(1->4)-beta-D-GlcNAc-(1->4)-alpha-D-GlcNAc-diphospho-di-trans,poly-cis-dolichol + a di-trans,poly-cis-dolichyl phosphate + H+.

Genes annotated directly (1):
- ALG12 (ALG12 alpha-1,6-mannosyltransferase): enables, IEA

Identifier: GO:0052917
Synonyms: dolichyl-P-mannose:Man(7)GlcNAc(2)-PP-dolichyl mannosyltransferase activity; dolichyl-pyrophosphate Man7GlcNAc2 alpha-1,6-mannosyltransferase activity
Parent terms: is a alpha-1,6-mannosyltransferase activity; is a GlcNAc(2)-PP-Dol mannosyltransferase activity
